GO term: phosphatidylinositol-3,4,5-trisphosphate 5-phosphatase activity
Species: Homo sapiens
Database: Gene Ontology annotations
Description: 1,2-diacyl-sn-glycero-3-phospho-(1D-myo-inositol-3,4,5-trisphosphate) + H2O = 1,2-diacyl-sn-glycero-3-phospho-(1D-myo-inositol-3,4-bisphosphate) + phosphate.
Identifier: GO:0034485
Parent terms: is a phosphatidylinositol trisphosphate phosphatase activity; is a phosphatidylinositol phosphate 5-phosphatase activity
Aspect: molecular function
Evidence codes: EXP inferred from experiment; IBA biological aspect of ancestor; IDA direct assay; IEA electronic annotation; TAS traceable author statement

Genes annotated directly (10):
- SYNJ1 (synaptojanin 1): enables, IDA PMID:27435091; IDA PMID:33349335; IEA
- OCRL (OCRL inositol polyphosphate-5-phosphatase): enables, EXP PMID:10764818; EXP PMID:15474001; IEA
- SYNJ2 (synaptojanin 2): enables, IDA PMID:11084340; IEA
- INPP5J (inositol polyphosphate-5-phosphatase J): enables, TAS; IBA; IEA
- INPP5K (inositol polyphosphate-5-phosphatase K): enables, EXP PMID:10753883; EXP PMID:16824732; IDA PMID:21712384; TAS; 2 more
- INPPL1 (inositol polyphosphate phosphatase like 1): enables, EXP PMID:10194451; EXP PMID:16824732; EXP PMID:9660833; TAS; 1 more
- FIG4 (FIG4 phosphoinositide 5-phosphatase): enables, EXP PMID:17556371; IEA
- INPP5E (inositol polyphosphate-5-phosphatase E): enables, EXP PMID:10764818; IEA
- PTPRQ (protein tyrosine phosphatase receptor type Q): enables, IEA
- INPP5D (inositol polyphosphate-5-phosphatase D): enables, EXP PMID:10764818; EXP PMID:8723348; EXP PMID:8769125; TAS; 1 more
